PMC12211054-spectrum.00100-25-s0002.pdf-15-NFE2L2_NFE2L2
Homo sapiens, Harmonizome dataset Rummagene Transcription Factor Associations 2026

Study: PMC12211054
Set type: transcription factor
Association: gene-transcription factor associations from automated text-mining of biomedical literature
Measurement: association by text-mining

Genes (33):
ABAT ACHE BIRC3 C9orf72 CA12 CDCA5 CDON CEP120 CHEK1 CITED2 CLPX CLSPN CRYM CYB561A3 DNMT1 DOK7 DTL EXO1 FAIM FOXN4 GRIA3 LGALS4 PACSIN2 POGZ R3HDM2
RET SCN9A SERTAD2 SLC43A3 SLC9A7 SPTBN4 TRIM24 WIPI1
